# cocaine dependence

Organism: Homo sapiens
Source: Harmonizome dataset DISEASES Text-mining Gene-Disease Association Evidence Scores
Set type: disease
Association: gene-disease associations from automated text-mining of biomedical literature
Measurement: association by text-mining

A drug dependence that is a psychological dependency on the regular use of cocaine. (Human Disease Ontology, DOID_9975)

Genes (103):
DRD2, CHRNA5, CHRNB3, FAM53B, CHRNB4, CHRNA3, DRD3, GRM2, CHRNA6, FGD1, MANEA, INTS8, SLC6A4, DBH, SLC6A3, CPLX4, OPRK1, CPLX3, UBE3C, PDYN, HOMER2, CALY, SNPH, MAOB, OPRD1,
GABBR1, CRH, NPY2R, SYT2, CDNF, VAMP1, CLOCK, SLC18A2, CPLX1, GABRA2, NPY5R, GLS2, GRM5, CPLX2, IFI44L, VIPR2, CAMK2A, GRM7, SLC6A2, SPATA21, NCOR2, POMC, AKR7A3, TAC3, NPY1R,
TPH2, ANKK1, PRL, MOGS, OPRM1, SRD5A1, ADH7, HOMER1, STXBP1, SYT1, RAB3A, TACR3, DAD1, ADRA1A, STX8, CHRNA4, RGMB, SIX4, PPP1R1B, MAOA, COCH, ADCY2, DRD1, ADRA2A, PRDM16,
HTR2C, GBE1, PTPRN2, NSF, ARRB2, ASPN, HTR2A, ADH4, FOS, GRM1, ARRB1, CNR1, CYP2C8, GDF5, NTSR1, MARS1, SLC4A1, ADRA1D, COMT, BCHE, CORT, CTSA, BEST1, RNASE2, STX1A,
HCRT, CYP2C9, VCP
